dengue virus type 4: curated Gene Ontology annotations
Source: UniProt-GOA
Evidence codes: EXP inferred from experiment

symbiont-mediated perturbation of host ubiquitin-like protein modification (biological process, GO:0039648)
- NS5 (Genome polyprotein): involved in, EXP PMID:20699190; involved in, EXP PMID:23555265
